Organism: Homo sapiens
Source: DSigDB
Evidence: Therapeutic Target Database

Inhibitor (4):
GABRA1 GABRA2 GABRA3 GABRA5

Antagonist (4):
GABRA1, CHRNA4, CHRNA7, CHRFAM7A

Drug s (1):
- GABRA1 (gamma-aminobutyric acid type A receptor subunit alpha1)

Compound: barbital
